Organism: Xenopus tropicalis
Source: Alliance of Genome Resources disease annotations
Evidence codes: IEA electronic annotation

Associated genes (1):
- il17rd (interleukin 17 receptor D): implicated via orthology, IEA based on IL17RD (Hsa)

Disease: hypogonadotropic hypogonadism 18 with or without anosmia
A hypogonadotropic hypogonadism that has material basis in heterozygous or homozygous mutation in the IL17RD gene on chromosome 3p14, sometimes in association with mutation in other genes.
Identifier: DOID:0090076
Synonyms: HH18; IL17RD-RELATED CONDITION
Parent terms: is a autosomal dominant disease; is a autosomal recessive disease; is a hypogonadotropic hypogonadism; is a Olfaction Disorders
